Organism: Gallus gallus
Source: Gene Ontology annotations
Aspect: biological process
Evidence codes: IEA electronic annotation

Genes annotated directly (1):
- SYT4 (synaptotagmin 4): involved in, IEA

GO term: positive regulation of dense core granule exocytosis
Any process that activates or increases the frequency, rate or extent of dense core granule exocytosis.
Identifier: GO:1905415
Synonyms: positive regulation of dense core vesicle exocytosis; up regulation of dense core granule exocytosis; up regulation of dense core vesicle exocytosis; up-regulation of dense core granule exocytosis; up-regulation of dense core vesicle exocytosis; upregulation of dense core granule exocytosis
Parent terms: is a positive regulation of calcium ion-dependent exocytosis; is a regulation of dense core granule exocytosis
Regulates: positively regulates dense core granule exocytosis
